# MP_HEMATOCYST

Organism: Mus musculus
Source: MSigDB 2026.2.Mm, Mammalian Phenotype Ontology

presence of one or more abnormal blood filled membranous sacs in one or more organs or tissues of the body

Members (11):
- Cyp19a1 (cytochrome P450, family 19, subfamily a, polypeptide 1)
- Esr1 (estrogen receptor 1 (alpha))
- Fancl (Fanconi anemia, complementation group L)
- Foxc1 (forkhead box C1)
- Nr1h3 (nuclear receptor subfamily 1, group H, member 3)
- Pcsk6 (proprotein convertase subtilisin/kexin type 6)
- Spata22 (spermatogenesis associated 22)
- Taf4b (TATA-box binding protein associated factor 4b)
- Tiparp (TCDD-inducible poly(ADP-ribose) polymerase)
- Wdr11 (WD repeat domain 11)
- Ybx2 (Y box protein 2)

Exact source: MP:0014680
